Organism: Danio rerio
Source: Alliance of Genome Resources disease annotations
Evidence codes: IEA electronic annotation

Associated genes (1):
- rpl11 (ribosomal protein L11): implicated via orthology, IEA based on RPL11 (Hsa), Rpl11 (Mmu)

Disease: Diamond-Blackfan anemia 7
A Diamond-Blackfan anemia that has material basis in heterozygous mutation in the RPL11 gene on chromosome 1p36.11.
Identifier: DOID:0111878
Synonyms: DBA7; RPL11-related Diamond-Blackfan anemia
Parent terms: is a autosomal dominant disease; is a Diamond-Blackfan anemia
